GTPase regulator activity (GO:0030695)
Caenorhabditis elegans, WormEnrichr library GO Molecular Function GeneRIF

Set type: genes linked to the term through PubMed papers that mention both

Genes (26):
cdc-42 ced-12 ced-5 cgef-1 chin-1 cnt-2 crml-1 cyk-4 dyrb-1 eat-16 egl-10 gdi-1 goa-1 gpa-16 gpr-1 gpr-2 mrck-1 mtm-1 rab-5 rab-7 rho-1 ric-8 rme-6 spv-1 tbc-2
unc-73
